# pyruvate decarboxylation to acetyl-CoA

Organism: Candida albicans SC5314
Source: Gene Ontology annotations
Aspect: biological process
Evidence codes: IBA biological aspect of ancestor

The chemical reactions and pathways resulting in the formation of acetyl-CoA from pyruvate.  In most organisms, this pathway links glycolysis to the TCA cycle, by a series of three reactions carried out by a multisubunit complex called the 'pyruvate dehydrogenase complex', even though pyruvate dehydrogenase activity describes only one of those reactions. The combination of the three reactions can be summarized as: pyruvate + coenzyme A + NAD+ -> acetyl-CoA + CO2 + NADH.

Genes annotated directly: involved in, IBA (4):
LAT1, PDA1, PDB1, PDX1

Identifier: GO:0006086
Synonyms: acetyl-CoA anabolism from pyruvate; acetyl-CoA biosynthetic process from pyruvate; acetyl-CoA formation from pyruvate; acetyl-CoA synthesis from pyruvate; oxidative decarboxylation of pyruvate; pyruvate dehydrogenase pathway
Parent terms: is a acetyl-CoA biosynthetic process; is a pyruvate metabolic process; part of aerobic respiration
